Set: PMC3430588-1477-3155-10-16-S2.pdf-12-CIT CIT
Species: Homo sapiens
Database: Enrichr library Rummagene kinases
Study: PMC3430588
Set type: gene sets mined from supplementary tables of open-access papers
Resource: https://rummagene.com/

Genes (19):
AIG1, BACE1, COX4I2, FBN1, FZD10, HSPA12A, IDNK, IQCH, LHX2, MRNIP, PIMREG, RAD52, SEMA3D, SLC10A4, TCP10L, TLE6, TSPAN2, TYW5, ZNF48
